Organism: Drosophila melanogaster
Source: FlyEnrichr library GO Biological Process GeneRIF
Set type: genes linked to the term through PubMed papers that mention both

Genes (19):
- AGO3 (Argonaute 3)
- armi (armitage)
- aub (aubergine)
- Cbp80 (cap binding protein 80)
- chic (chickadee)
- dpp (decapentaplegic)
- en (engrailed)
- eyg (eyegone)
- fs(1)Yb (female sterile (1) Yb)
- kdu (kudu)
- Lmx1a (LIM homeobox transcription factor 1 alpha)
- mir-125 (mir-125 stem loop)
- mir-980 (mir-980 stem loop)
- Mlh1 (Mlh1)
- N (Notch)
- nej (nejire)
- piwi (P-element induced wimpy testis)
- Rbfox1 (RNA-binding Fox protein 1)
- Wnt6 (Wnt oncogene analog 6)

Set: female genitalia development (GO:0030540)
